Brachyturricephaly
Homo sapiens, Human Phenotype Ontology gene annotations

Abnormal vertical height of the skull and a shortening of its anterior-posterior length, frequently combined with malformations of the occipital region.

Identifier: HP:0000244
Synonyms: Brachy-turricephaly; High, prominent forehead; Turribrachycephaly
Parent terms: is a Brachycephaly; is a Turricephaly

Genes with this phenotype in their diseases (9):
- FAM20C (FAM20C golgi associated secretory pathway kinase): lethal osteosclerotic bone dysplasia (OMIM:259775)
- FGFR1 (fibroblast growth factor receptor 1): Pfeiffer syndrome (OMIM:101600)
- FGFR2 (fibroblast growth factor receptor 2): Apert syndrome (ORPHA:87, very frequent); Pfeiffer syndrome type 3 (ORPHA:93260, very frequent); Pfeiffer syndrome (OMIM:101600); 1 more
- FHL1 (four and a half LIM domains 1): Uruguay faciocardiomusculoskeletal syndrome (OMIM:300280, 1/3)
- PEX1 (peroxisomal biogenesis factor 1): peroxisome biogenesis disorder 1A (Zellweger) (OMIM:214100)
- RECQL4 (RecQ like helicase 4): Baller-Gerold syndrome (OMIM:218600, 1/6); Baller-Gerold syndrome (ORPHA:1225, very frequent)
- SKI (SKI proto-oncogene): Shprintzen-Goldberg syndrome (OMIM:182212)
- SP7 (Sp7 transcription factor): osteogenesis imperfecta type 12 (OMIM:613849)
- SYT1 (synaptotagmin 1): Infantile hypotonia-oculomotor anomalies-hyperkinetic movements-developmental delay syndrome (ORPHA:522077, occasional)
